# GO0035091 phosphatidylinositol binding

Organism: Mus musculus
Source: miEAA, miRWalk GO mature

microRNAs (23):
mmu-let-7b-5p, mmu-miR-124-3p, mmu-mir-132, mmu-miR-132-3p, mmu-miR-136-5p, mmu-miR-149-5p, mmu-miR-15a-5p, mmu-miR-17-5p, mmu-miR-181a-5p, mmu-miR-181b-5p, mmu-miR-19b-3p, mmu-miR-212-3p, mmu-miR-24-3p, mmu-miR-26a-5p, mmu-miR-301b-3p, mmu-miR-30e-5p, mmu-miR-324-3p, mmu-miR-340-5p, mmu-miR-34b-5p, mmu-miR-362-5p, mmu-miR-541-5p, mmu-miR-7b-5p, mmu-miR-9-5p
